GGT1 (Homo sapiens): relations recorded in curated interaction databases

GGT1 interacts with APOA1 (IntAct) [PMID 33845483]; CANX (BioGRID) [PMID 21712391]; CD53 (BioGRID/HPRD) [PMID 9862348]; CD81 (IntAct/BioGRID) [PMID 9862348, 32900848]; CD82 (BioGRID) [PMID 9862348]; CUL4B (BioGRID) [PMID 28225217]; ECSIT (BioGRID) [PMID 33961781]; GGT2P (BioGRID) [PMID 26186194, 28514442, 33961781]; GGT3P (IntAct) [PMID 28514442]; GYG1 (BioGRID) [PMID 26344197]; KAT5 (IntAct) [PMID 32814053]; KCNMA1 (HPRD) [PMID 15528406]; LMO3 (IntAct) [PMID 32814053]; NAMPT (IntAct/BioGRID) [PMID 18486613]; NCDN (BioGRID) [PMID 33961781]; PDXDC2P (BioGRID) [PMID 33961781]; POTEF (BioGRID) [PMID 33961781]; PRKCA (IntAct) [PMID 32814053]; SETDB1 (IntAct) [PMID 32814053]; SLC25A31 (BioGRID) [PMID 33961781]; TAB1 (BioGRID) [PMID 33961781]; USP48 (BioGRID) [PMID 36607699]; YWHAG (IntAct) [PMID 32814053].